# cytoplasmic vesicle membrane

Organism: Homo sapiens
Source: Harmonizome dataset COMPARTMENTS Curated Protein Localization Evidence Scores
Set type: cellular component
Association: protein-cellular component associations by integrating evidence from manual literature curation
Measurement: association by literature curation

The lipid bilayer surrounding a cytoplasmic vesicle. (Gene Ontology, GO_0030659)

Genes (316):
NCALD, AP1M1, AP1M2, TYRP1, HIP1, CSPG5, DMBT1, GABRA2, SNX5, SNX6, GPER1, RHBG, SEC13, VAMP2, COPB1, MARCHF1, MARCHF8, ECE2, TMEM67, ITM2B, HTT, ZNRF2, SYN3, DIPK2A, PHLDA1,
SNX9, AP2A1, ARHGAP21, SELP, ATP6V0A1, BACE1, TNK2, AP1S2, AP1S3, AP2S1, DTNBP1, RAB7A, COPZ1, SEC24C, SEC24D, COPB2, SNX17, SNX18, SPARC, AP3S1, RASSF9, APPBP2, DENND4C, AFTPH, GPRC5C,
GPRC5A, ANXA3, SMAGP, YKT6, SPPL2A, LAMP3, LAMP2, RAB21, SREBF1, TICAM2, SEC31B, SEC31A, SREBF2, VOPP1, COPG2, COPZ2, SPPL2B, SPPL3, AP1S1, SLC18A2, AMPH, ATP10B, VMA21, CLIP1, RAB11FIP1,
AP2M1, GPHRA, IL15RA, AP1B1, ICA1, OCA2, SCYL1, MYOF, HIP1R, SLC18A1, SLC17A5, AP1G2, SYT1, SYT4, SYP, GPR143, C2CD5, GPHRB, CALY, MYO6, CEMIP, RILP, SNX33, TMED2, SERPINA5,
ABCC4, DAB2, CLTB, TMED7, CLTA, ZDHHC17, SEC24B, ATP6V0E1, AP1G1, COLEC12, HSPA8, RPS27A, COPA, CD63, MDM2, COPG1, LMAN1, NECAP2, COPE, ATP6V0E2, STING1, NOSTRIN, SEC24A, RAB13, HLA-DPA1,
OTOF, MYO5B, PI4KA, HLA-DRB3, HLA-DRB1, HLA-DRB4, MCFD2, SEMA4C, VAMP1, EQTN, HLA-DRB5, TBC1D4, DNM2, RAB26, ITPR1, YWHAZ, RAB11FIP2, CLTC, WASL, GRIA2, GRIA1, RAB10, RAB11B, RAB11A, SLC30A5,
HLA-DPB1, RAB3A, CD9, SCARB1, ARFGAP1, RAB14, VAMP8, SEC23A, FCGR1A, CACNG4, CACNG2, GJA1, SLC30A8, FCGR1BP, CD207, CD74, DNAJC5, TOR1A, CA4, HLA-DRA, FMN2, TRIM72, CD163, ZDHHC13, ZP3,
CAMK2A, CAMK2G, CAMK2D, SLC32A1, ADAM8, TCIRG1, SLC11A1, TMED3, CUZD1, AP2B1, SCARF1, CAMK2B, AQP6, AQP2, CAV1, STAB2, STAB1, APOB, ATP6V0A2, ATP6V0A4, LDLR, AP2A2, B2M, SPIRE2, SPIRE1,
MSR1, HLA-DQA2, HLA-DQA1, HLA-B, MARCO, SYT2, ITGA2B, SLC17A7, SLC17A6, SLC18A3, TMEM163, LNPEP, HLA-DQB2, HLA-DQB3, HLA-A, HLA-G, HLA-F, ITGB3, SLC17A8, TH, GRIA4, YWHAE, YWHAG, YWHAB, YWHAH,
YWHAQ, UBA52, ARCN1, HLA-DQB1, CPE, DLG4, ATP6V0C, ATP6V0B, NOS3, SGIP1, UBB, SFN, RAB8A, EXOC3, SH3GL2, RALA, LAMP5, SYNRG, ARRB1, WNT5A, ATP6V0D1, ATP6V0D2, SAR1B, TMED10, CD36,
HLA-E, GRIA3, FZD5, FZD4, FZD2, KIF1B, PICK1, ROR2, UBC, CYBA, GAD2, CACNG3, RAB8B, GAD1, HLA-C, CYBB, CACNG8, SYPL2, AHNAK2, VAMP5, SYNPR, TEKT3, USO1, SYPL1, TRIP11,
RAB27A, HRG, SYT9, SYNGR1, ABCA3, ZG16, KCNQ1, STX1A, PCSK4, TMEM190, FLOT2, IFT88, SCAMP1, RAB27B, CFTR, CLCA1, SPACA1, VAMP3, CLTCL1, CACFD1, ULK1, SV2A, SUN1, SEC23B, SYCN,
SLC30A3, BSG, DRD2, IZUMO1, SNCA, RPH3AL, PI4K2A, PAM, EPS15, CD46, NECAP1, TEX101, EPN2, LAMP1, DENND1A, CAV2
